Cell type: Plasmacytoid dendritic cell, Spleen
Species: Homo sapiens
Database: CellMarker 2.0
Cell Ontology: CL:0000784
Papers: scRNA-seq assessment of the human lung, spleen, and esophagus tissue stability after cold preservation. Genome biology 2020 (PMID 31892341)
Tissue: Spleen
Condition: normal

Marker genes (2):
- CLEC4C (C-type lectin domain family 4 member C): experiment (PMID 31892341)
- IL3RC: experiment (PMID 31892341)
